microcephaly, epilepsy, and diabetes syndrome 2
Xenopus laevis, Alliance of Genome Resources disease annotations

A microcephaly, epilepsy, and diabetes syndrome that has material basis in homozygous mutation in the YIPF5 gene on chromosome 5q31.

Identifier: DOID:0070831
Synonyms: MEDS2
Parent terms: is a microcephaly, epilepsy, and diabetes syndrome
Evidence codes: IEA electronic annotation

Associated genes (1):
- yipf5.S (Yip1 domain family member 5 S homeolog): implicated via orthology, IEA based on YIPF5 (Hsa)
